# eggshell formation

Organism: Gallus gallus
Source: Gene Ontology annotations
Aspect: biological process
Evidence codes: IEA electronic annotation; IMP mutant phenotype

Construction of the eggshell, a product of the somatic follicle cell epithelium and a structure that supports the egg in a hostile environment, minimizing water loss whilst allowing gas exchanges essential for embryonic respiration.

Genes annotated directly (2):
- PCK1 (phosphoenolpyruvate carboxykinase 1): involved in, IMP PMID:14653465; IEA
- PCK2 (phosphoenolpyruvate carboxykinase 2, mitochondrial): involved in, IMP PMID:14653465; IEA

Identifier: GO:0030703
Parent terms: is a developmental process involved in reproduction; is a anatomical structure formation involved in morphogenesis; part of oogenesis
